rno-miR-6334
Rattus norvegicus, miRDB v6.0

Method: targets predicted by MirTarget, scored from 50 to 100; a score above 80 is most likely real

Predicted targets, score 80 to 90 (16):
Lrrc20, Prkab2, Sorbs2, Slc20a2, Mtf2, Mycbp2, Prima1, Mcfd2, Rpa2, Dgkg, Anapc15, Disp2, Ovca2, Gnpda1, Hivep2, Gabpa

Predicted targets, score 90 to 100 (2):
- Raf1 (Raf-1 proto-oncogene, serine/threonine kinase)
- Ifit3 (interferon-induced protein with tetratricopeptide repeats 3)

Transcript models since retired from RefSeq, score 80 or more (1):
NM_001108213
